# PC(P-18:1(11Z)/20:2(11Z,14Z))

Organism: Homo sapiens
Source: Harmonizome dataset HMDB Metabolites of Enzymes
Set type: metabolite
Association: protein-metabolite associations by manual literature curation
Measurement: association by literature curation

Genes (72):
- PITPNM2 (phosphatidylinositol transfer protein membrane associated 2)
- PLA2G12A (phospholipase A2 group XIIA)
- PLA2G2F (phospholipase A2 group IIF)
- CHKA (choline kinase alpha)
- PNPLA6 (patatin like domain 6, lysophospholipase)
- PLB1 (phospholipase B1)
- PCTP (phosphatidylcholine transfer protein)
- SGMS2 (sphingomyelin synthase 2)
- ATP11C (ATPase phospholipid transporting 11C (ATP11C blood group))
- PITPNA (phosphatidylinositol transfer protein alpha)
- LRAT (lecithin retinol acyltransferase)
- PITPNM3 (PITPNM family member 3)
- PLA2G3 (phospholipase A2 group III)
- PEBP1 (phosphatidylethanolamine binding protein 1)
- PLD4 (phospholipase D family member 4)
- PLA2G4B (phospholipase A2 group IVB)
- PLD3 (phospholipase D family member 3)
- PITPNM1 (phosphatidylinositol transfer protein membrane associated 1)
- ATP11A (ATPase phospholipid transporting 11A)
- ATP10D (ATPase phospholipid transporting 10D (putative))
- CHPT1 (choline phosphotransferase 1)
- ARFGAP1 (ARF GTPase activating protein 1)
- LPCAT1 (lysophosphatidylcholine acyltransferase 1)
- PLD6 (phospholipase D family member 6)
- PLA2G2E (phospholipase A2 group IIE)
- PLA2G2C (phospholipase A2 group IIC)
- ATP10B (ATPase phospholipid transporting 10B (putative))
- PLCD3 (phospholipase C delta 3)
- PLA2G4E (phospholipase A2 group IVE)
- LPCAT3 (lysophosphatidylcholine acyltransferase 3)
- PLD1 (phospholipase D1)
- PLA2G1B (phospholipase A2 group IB)
- ATP8B1 (ATPase phospholipid transporting 8B1)
- PLSCR4 (phospholipid scramblase 4)
- PLSCR1 (phospholipid scramblase 1)
- PEBP4 (phosphatidylethanolamine binding protein 4)
- ATP8B3 (ATPase phospholipid transporting 8B3)
- PCYT1A (phosphate cytidylyltransferase 1A, choline)
- PLA2G2D (phospholipase A2 group IID)
- ATP10A (ATPase phospholipid transporting 10A (putative))
- ATP9A (ATPase phospholipid transporting 9A)
- ATP8A2 (ATPase phospholipid transporting 8A2)
- PLSCR5 (phospholipid scramblase family member 5)
- PLSCR2 (phospholipid scramblase 2)
- LPCAT2 (lysophosphatidylcholine acyltransferase 2)
- PCYT1B (phosphate cytidylyltransferase 1B, choline)
- ATP8B4 (ATPase phospholipid transporting 8B4 (putative))
- ATP8B2 (ATPase phospholipid transporting 8B2)
- CEPT1 (choline/ethanolamine phosphotransferase 1)
- PLA2G2A (phospholipase A2 group IIA)
- PEMT (phosphatidylethanolamine N-methyltransferase)
- PLD2 (phospholipase D2)
- PLA2G4A (phospholipase A2 group IVA)
- PLA2G4C (phospholipase A2 group IVC)
- SGMS1 (sphingomyelin synthase 1)
- PLA2G4F (phospholipase A2 group IVF)
- MOGAT2 (monoacylglycerol O-acyltransferase 2)
- PLA2G5 (phospholipase A2 group V)
- PITPNB (phosphatidylinositol transfer protein beta)
- ATP8A1 (ATPase phospholipid transporting 8A1)
- ATP11B (ATPase phospholipid transporting 11B (putative))
- PLA2G4D (phospholipase A2 group IVD)
- PLA2G10 (phospholipase A2 group X)
- PLTP (phospholipid transfer protein)
- SCGB1A1 (secretoglobin family 1A member 1)
- PTDSS1 (phosphatidylserine synthase 1)
- PLSCR3 (phospholipid scramblase 3)
- APOA5 (apolipoprotein A5)
- BDH1 (3-hydroxybutyrate dehydrogenase 1)
- PLA2G6 (phospholipase A2 group VI)
- LCAT (lecithin-cholesterol acyltransferase)
- ABCB4 (ATP binding cassette subfamily B member 4)

Link: http://www.hmdb.ca/metabolites/HMDB11283
